Gene set: NCI-H1975
Species: Homo sapiens
Database: Enrichr library DepMap WG CRISPR Screens Sanger CellLines 2019
Set type: genes whose CRISPR knockout reduces the fitness of a cancer cell line
Resource: https://depmap.org/

Genes (652):
CHTF18, DGCR6, KRTAP12-4, ANKRD65, WBP1, ZNF85, WWTR1, CYFIP1, CTU1, INHBE, FNTB, SURF6, SPIC, ACIN1, COX5A, ALG8, ARFRP1, ACTB, RBM45, ZFP36L2, EEF2KMT, WNK1, METAP2, SLC33A1, DIDO1,
HSBP1, MED8, TIMCC, IDH3A, MYH9, DDX11, SSX5, SEC16A, EIF4EBP2, CD3D, RLIM, RPAIN, ASH2L, KIF20A, PA2G4, RHOA, PSG11, DDTL, MESD, HIRA, NAA25, DOCK6, HBS1L, TRAIP, MED29,
KIFBP, LIAS, CNOT1, RRAGA, CDK12, METAP1, LAMTOR1, EIF4G1, FOXA2, NDUFA5, ALG6, NHLRC2, GLTP, CCDC174, ZNF559, USP36, UQCR11, SLC7A5, HSP90B1, DOCK4, PELO, VPS36, CIP2A, NOC3L, MIXL1,
GSTT2, THG1L, COX6B1, MRPS5, ZFAT, ISCA1, WNT6, GOLT1B, PPIE, SPRR1B, UBA6, DDX3X, IDI1, MRPS22, RAB7A, SFSWAP, ZBTB39, NUP58, ITM2B, CHORDC1, STAG2, MRPL57, ASIC1, GTF3C3, WDR7,
POTEG, KMT2A, RAB1A, DCPH1, TEX13B, ZBTB7A, CCDC38, SMARCC2, TVP23C-CDRT4, BIRC2, SKA3, KANSL1, SLX4, YWHAE, MEN1, SASS6, POU5F1, RFC1, SACK1D, CXCL2, SRPRB, KAT5, APC, SHLD2, LAMTOR2,
EXOC2, POLR1E, H2AC12, SEC61B, SPEF2, SRF, LIN54, SCARF1, ARFGEF1, RSAD1, SLC25A38, PGAM1, TLK2, PRDX2, NDUFS2, ILK, RPS19BP1, RTCB, TAF13, ARHGAP11A, AKR7A3, KCNJ9, CUEDC1, BTF3, GMNN,
RCOR1, AGAP6, DDT, ERBB2, NXF2, VCX2, SEC62, GPR61, LCE2B, XRCC4, MANF, KLF16, TBCC, TCERG1, PDCL, HS1BP3, MRPS12, TTF1, DPPA3, NISCH, DDX55, HSPA13, CCDC107, COXFA4, ALG10B,
IL6ST, EXOC4, MAPKAPK5, PDSS1, RPL29, LENG8, OIP5, MAGED4, GLUL, BDP1, RNF123, YWHAZ, ERCC6-PGBD3, PRKACG, TELO2, SUPT4H1, OSTC, RPGRIP1L, MED26, GOT2, HSD3B1, HGS, RGL4, MST1, EEF1G,
PPP1R15B, XRN1, NRDC, CCNB1, ANKRD11, PSMC5, REV3L, EP400, CMTR1, RAP1B, CNOT9, UBIAD1, ATP5F1B, MAEA, SEC63, BCAP29, DMRTC1, EAF1, PFN1, VHL, SRP72, PIGC, CACYBP, PAXBP1, TMEM167A,
FOXK1, FMC1-LUC7L2, PDCD5, YY1, DHX33, RBM5, RPRD1B, CCAR1, EIF4B, MRPL10, H4C14, COG3, POLR1D, MTFMT, PYURF, RANBP2, MRGBP, ANLN, DPY30, TWF1, SMIM17, VPS50, NDUFB4, KRTAP9-6, UBR5,
TYMS, TRAPPC13, CADM4, PIGB, LRRK2, NFYA, RGPD2, MVD, PDAP1, ELP2, MSTO1, NSMCE3, PGAP6, ACTR3, SUMO2, AK4, LCE3D, FECH, CARM1, ACO2, H2AB3, SHQ1, UGCG, KTI12, PIK3CA,
KRT86, KRTAP5-3, COX7C, CEPT1, BUD13, CDCA5, PLEKHM1, ZNF730, CAB39, RNF40, BMPR1A, SLC7A1, RNF207, WAPL, MRPL37, POLR3D, TNNI1, PRAMEF22, DEFB114, PRAC1, PPP2R3C, ENDOG, MRPL35, UBE2H, ATL2,
MT1A, HAP1, KRTAP4-6, RPN2, KRTAP4-8, HUWE1, NFE2L3, EGFR, MMAA, DNAJA1, CITED2, ALDH9A1, NOC4L, MTA2, PSAT1, GCSH, CCNL1, TIPARP, PPP1CA, CSH2, LAMTOR5, KCTD10, SNAPIN, TBCE, GTF3C4,
CXXC1, MICOS10, HRK, SUMO4, UBQLN4, PRP4K, TIMM23, KRT8, CDC25B, FOXM1, MLLT3, TOR1AIP2, RIC8A, TRMT10A, HAPLN2, PTMA, VPS37A, KLF10, CTU2, NDOR1, EOLA2, EIF2B1, LGALS9, GLYATL1, NSMCE2,
STT3A, HLA-B, STIL, DNMT1, ZNHIT6, MT1B, ELOF1, SEC23IP, XPOT, NCKAP1, NELFE, DNAJB11, HYDIN, PIN4, PTK2, RNF4, EGLN1, KAT6A, RRAGC, PAPPA, SLC3A2, ING3, TMX2, HNRNPA2B1, ARHGAP11B,
REST, EXOSC1, DPM3, RPN1, CEP192, KRTAP4-7, MRPS6, HNRNPA1L2, EXOC1, LSM10, HYOU1, DEFB115, DUSP12, NFYB, SKP2, GAR1, RGP1, H2BC21, TMEM242, TMEM258, ADCK2, MORN5, ZNF468, SLC39A10, MYO10,
ZNF486, NDUFA13, MS4A7, NUPR2, DPAGT1, OXA1L, SNRPC, HNRNPM, COG1, ATP6V0E2, SYVN1, PAF1, CCDC144NL, VPS13D, CCDC158, GNA12, SLF2, EIF1AY, ALG10, H2AC20, PLXNA2, UQCRH, MOS, BIRC6, ZNF559-ZNF177,
ACAD9, BORA, FAAP24, RIMBP3B, FAHD2B, WAC, NDUFB10, RRP36, NXF1, GAREM1, TCP11X2, ARPC2, STX5, DNAJC19, DOHH, ZNF479, STRADB, PTPN20, TSEN2, CTAG1B, SCYL1, RABL3, NDUFS1, MRPL17, PSMD8,
ATP5PB, MT1H, PGRMC1, MAGEA2, ZNF705D, OSBP, DCAF6, POU5F1B, BTBD3, CNOT2, CNOT11, GTF3C5, BRCA2, KPNA4, PLA2G10, SRP14, SPCS1, SEL1L, INTS12, KRT6B, FAM25A, MARS2, ADAMTS9, H2AC18, RAB18,
HPCAL1, MPDU1, CHD4, EIF3K, ZNF273, EXOC8, ST3GAL1, TFAP4, ATP5F1C, STAT3, MRPL43, ZNF653, UBE2A, MLX, RIC1, CENPQ, NDUFC2, KLRC2, MTPAP, LEMD2, H2AC25, MAP1LC3B, EHMT2, CCDC93, MOCS3,
FAM120A, GAB1, UQCRC2, H2BC18, TUBG2, PZP, BRPF1, ALG5, MTERF3, EAPP, ZFC3H1, MGAT2, ROMO1, NKTR, IGF1R, ALG13, CDK4, RBM33, NACA, NASP, ISLR2, SARS2, ITGAV, TAF3, CDRT15,
PDS5A, CTAG1A, ZNF829, LIMS1, EFNA3, BNIP3, DNAJB6, CMC2, METTL17, GGNBP2, SYT15, FAM91A1, TRIM61, NDUFAF6, KCNJ3, NOTCH2NLA, GTF2H4, JAK1, GEMIN2, ATP5PF, TAF2, YPEL5, NKX2-1, CDCA3, NFIC,
DROSHA, NELFA, DNAAF10, WDR83, UROD, MRPL50, PIGY, POLR2M, AMY1B, DRC1, SMS, AP1S2, MYL12A, KCNT2, KRTAP21-2, SNX14, SFTA2, RBM28, TRIM49, PIK3C3, VPS54, COMMD6, PTP4A1, TAF8, INS,
TOE1, TCEAL3, C7orf25, CCDC144A, PKN2, ATP5PO, GTF2H2, ICE2, LIMS4, NUMA1, SCG5, RAPGEF1, OGDH, FAR2, ELP6, ALG9, SART1, ZC3H13, KDSR, TRAM1L1, MIS18BP1, UBE2N, BCAR1, COX20, NOP53,
AIRIM, STARD7, VCL, LANCL3, PHC1, TRPM7, IGLON5, MAP3K7, CUL2, NDUFA11, CXorf58, TMT1A, PIGK, NDUFAF4, SLC25A5, H2BC5, DEFB4A, ACAP3, ALKBH3, RAB10, ASCC3, TLN1, AK3, FCGR1A, DNAJC10,
SRRM2, ZNHIT3, DIS3, ZRANB2, SHC1, MEIG1, KDM2A, TRIP10, RANBP1, SCAF1, UTP3, USP8, TOMM20, C5orf15, VPS29, PABPC1L2B, HOXD13, CENPT, TNS3, C19orf53, CELSR2, VPS35, ANKRD36, RNF168, DDX51,
DRD5, DIP2B
